histamine biosynthetic process
Bos taurus, Gene Ontology annotations

The chemical reactions and pathways resulting in the formation of histamine, a physiologically active amine, found in plant and animal tissue and released from mast cells as part of an allergic reaction in humans.

Identifier: GO:0001694
Synonyms: histamine anabolism; histamine biosynthesis; histamine formation; histamine synthesis
Parent terms: is a histamine metabolic process; is a biogenic amine biosynthetic process
Aspect: biological process
Evidence codes: IBA biological aspect of ancestor; IEA electronic annotation; ISS sequence or structural similarity

Genes annotated directly (1):
- HDC (histidine decarboxylase): involved in, ISS; IBA; IEA
